Abnormal Rib Morphology MP:0000150
Mus musculus, Enrichr library MGI Mammalian Phenotype Level 4 2024

Set type: genes associated with a phenotype
Resource: http://www.informatics.jax.org/

Genes (136):
Uchl3, Zic3, Rundc1, Fbn2, Ift27, Pcgf2, Stac3, Hspg2, Lmna, Nabp2, Col2a1, Fgf23, Fkbp8, Gja1, Fgf18, Sp7, Myf6, Dvl2, Bmal1, Ift80, Klhl5, Idua, Trps1, Runx2, Hes7,
Fgfr3, Myog, Brinp3, Twist1, Acvr2b, MORC2, Tent5a, Hoxa5, Col1a1, Vangl2, Hoxb8, Smad3, Bmp5, Phex, Ift140, Mesp2, Fgfr1, Cyp27b1, Traf4, Fstl1, Spns2, Ccn2, Chsy1, Fuz, Foxc1,
Hoxa11, Tbx18, Gsc, Cbfb, Ihh, Cst6, Fut8, Lrrk1, Nog, Cdkn1c, Six1, Arl4d, H13, Pnpt1, Tgfb2, Itpk1, Postn, Cdx1, Brca2, Sox11, Pds5a, Ror2, Ostm1, Gnai3, Pax1,
Phospho1, Acan, Phc2, Dlx5, Nkx3-2, Slc29a1, Shh, Marveld3, Psen1, Psip1, Sik3, Hoxc8, Lamtor4, Lfng, Kl, Dppa4, Lbr, Ryr1, Fras1, Smpd3, Arsb, Zmynd11, Ptch1, Dll3, Tcf15,
Pnn, Crebbp, Atp7a, Ifitm5, Fbn1, Dscc1, Nipbl, Pthlh, En1, Gdf11, Dcaf15, Prdm14, Hoxb6, Sema3a, Wbp11, Mdfi, Zeb1, Rpgrip1l, Myf5, Crim1, Prmt7, Derl2, Wdr19, Pgap4, Slc35a3,
Pdgfra, Cdx2, Cacna1s, Rpl38, Enpp1, Zmpste24, Ntrk2, Col4a2, Nsun2, Efnb1, Mybphl
